Relations of Homo sapiens RPL10L in curated interaction databases, through Pathway Commons

RPL10L interacts with ANLN (BioGRID) [PMID 31586073]; ARHGEF17 (BioGRID) [PMID 32203420]; ATP6V0A2 (BioGRID) [PMID 22939629]; AURKB (BioGRID) [PMID 31586073]; CAND1 (IntAct/BioGRID) [PMID 21145461]; CDK2 (BioGRID) [PMID 21319273]; CEP76 (BioGRID) [PMID 23443559]; CHCHD4 (BioGRID) [PMID 22939629]; CHMP4B (BioGRID) [PMID 31586073]; CIT (BioGRID) [PMID 31586073]; COPS5 (IntAct/BioGRID) [PMID 21145461]; CUL1 (IntAct/BioGRID) [PMID 21145461]; CUL4A (BioGRID) [PMID 32235678]; ECT2 (BioGRID) [PMID 31586073]; EEF1A1 (BioGRID) [PMID 22939629]; EEF2 (BioGRID) [PMID 22939629]; FAU (IntAct) [PMID 25901680, 29143818]; FBXW7 (BioGRID) [PMID 25720964]; GABARAP (IntAct) [PMID 20562859]; GABARAPL1 (IntAct) [PMID 20562859]; GABARAPL2 (IntAct) [PMID 20562859]; GRB7 (IntAct/BioGRID) [PMID 31980649]; HEXIM1 (BioGRID) [PMID 29845934]; HNRNPU (BioGRID) [PMID 22939629]; JUN (IntAct) [PMID 25609649].
RPL10L interacts with KIF14 (BioGRID) [PMID 31586073]; KIF20A (BioGRID) [PMID 31586073]; KIF23 (BioGRID) [PMID 31586073]; LARP7 (BioGRID) [PMID 29845934]; MAGEB2 (BioGRID) [PMID 33961781]; MAP1B (BioGRID) [PMID 35777956]; MAP3K14 (IntAct/BioGRID) [PMID 14743216, 31980649]; MCM2 (BioGRID) [PMID 25963833]; MEPCE (BioGRID) [PMID 29845934]; MOV10 (BioGRID) [PMID 22939629]; NPM1 (BioGRID) [PMID 22939629]; PA2G4 (IntAct) [PMID 33479117]; PCK1 (BioGRID) [PMID 21726808]; PLEKHA4 (BioGRID) [PMID 31091453]; PRC1 (BioGRID) [PMID 31586073]; PTPN6 (IntAct/BioGRID) [PMID 31980649]; RACK1 (IntAct) [PMID 25901680, 29143818]; RARA (BioGRID) [PMID 22939629]; RBM39 (BioGRID) [PMID 28302793]; RECQL4 (BioGRID) [PMID 29229926]; RIOK1 (BioGRID) [PMID 21081503]; RPA1 (BioGRID) [PMID 24332808]; RPA2 (BioGRID) [PMID 24332808]; RPA3 (BioGRID) [PMID 24332808]; RPL10 (BioGRID) [PMID 33961781].
RPL10L interacts with RPL10A (IntAct/BioGRID) [PMID 22939629, 25901680, 26344197, 29143818]; RPL11 (IntAct/BioGRID) [PMID 22939629, 25901680, 26344197, 29143818, 33479117]; RPL12 (BioGRID) [PMID 22939629, 26344197]; RPL13 (IntAct) [PMID 25901680, 29143818, 33479117]; RPL13A (IntAct) [PMID 25901680, 29143818, 33479117]; RPL14 (IntAct/BioGRID) [PMID 22939629, 25901680, 29143818, 33479117]; RPL15 (IntAct/BioGRID) [PMID 22939629, 25901680, 26344197, 29143818, 33479117]; RPL17 (IntAct/BioGRID) [PMID 22939629, 25901680, 29143818, 33479117]; RPL18 (IntAct/BioGRID) [PMID 22939629, 25901680, 26344197, 29143818, 33479117]; RPL18A (IntAct/BioGRID) [PMID 22939629, 25901680, 26344197, 29143818, 33479117]; RPL19 (IntAct/BioGRID) [PMID 22939629, 25901680, 29143818, 33479117]; RPL21 (IntAct/BioGRID) [PMID 22939629, 25901680, 29143818, 33479117]; RPL22 (IntAct/BioGRID) [PMID 22939629, 25901680, 29143818, 33479117]; RPL23 (IntAct/BioGRID) [PMID 22939629, 25901680, 29143818]; RPL23A (IntAct/BioGRID) [PMID 22939629, 25901680, 29143818, 33479117]; RPL24 (IntAct/BioGRID) [PMID 22939629, 25901680, 26344197, 29143818, 33479117]; RPL26 (IntAct) [PMID 25901680, 29143818, 33479117]; RPL27 (IntAct/BioGRID) [PMID 22939629, 25901680, 29143818, 33479117]; RPL27A (IntAct/BioGRID) [PMID 22939629, 25901680, 26344197, 29143818, 33479117]; RPL28 (IntAct) [PMID 25901680, 29143818, 33479117]; RPL29 (IntAct) [PMID 25901680, 29143818, 33479117]; RPL3 (IntAct/BioGRID) [PMID 22939629, 25901680, 26344197, 29143818, 33479117]; RPL30 (IntAct/BioGRID) [PMID 22939629, 25901680, 29143818, 33479117]; RPL31 (IntAct/BioGRID) [PMID 22939629, 25901680, 29143818]; RPL32 (IntAct) [PMID 25901680, 29143818, 33479117].
RPL10L interacts with RPL34 (IntAct) [PMID 25901680, 29143818, 33479117]; RPL35 (IntAct/BioGRID) [PMID 22939629, 25901680, 26344197, 29143818, 33479117]; RPL35A (IntAct) [PMID 25901680, 29143818, 33479117]; RPL36 (IntAct/BioGRID) [PMID 25901680, 26344197, 29143818, 33479117]; RPL36A (IntAct) [PMID 25901680, 29143818, 33479117]; RPL37 (IntAct) [PMID 25901680, 29143818, 33479117]; RPL37A (IntAct/BioGRID) [PMID 22939629, 25901680, 29143818, 33479117]; RPL38 (IntAct/BioGRID) [PMID 22939629, 25901680, 29143818, 33479117]; RPL39 (IntAct) [PMID 25901680, 29143818, 33479117]; RPL4 (IntAct/BioGRID) [PMID 22939629, 25901680, 29143818, 33479117]; RPL41 (IntAct) [PMID 25901680, 29143818]; RPL5 (IntAct/BioGRID) [PMID 22939629, 25901680, 26344197, 29143818, 33479117]; RPL6 (IntAct/BioGRID) [PMID 22939629, 25901680, 29143818, 33479117]; RPL7 (IntAct/BioGRID) [PMID 22939629, 25901680, 29143818, 33479117]; RPL7A (IntAct/BioGRID) [PMID 22939629, 25901680, 26344197, 29143818, 33479117]; RPL8 (IntAct/BioGRID) [PMID 22939629, 25901680, 26344197, 29143818, 33479117]; RPL9 (IntAct/BioGRID) [PMID 22939629, 25901680, 29143818, 33479117]; RPL9P7 (IntAct/BioGRID) [PMID 22939629, 25901680, 29143818, 33479117]; RPL9P8 (IntAct/BioGRID) [PMID 22939629, 25901680, 29143818, 33479117]; RPLP0 (BioGRID) [PMID 22939629, 26344197]; RPLP0P6 (BioGRID) [PMID 22939629]; RPS10 (IntAct/BioGRID) [PMID 22939629, 25901680, 29143818]; RPS11 (IntAct/BioGRID) [PMID 22939629, 25901680, 29143818]; RPS12 (IntAct/BioGRID) [PMID 22939629, 29143818]; RPS13 (IntAct/BioGRID) [PMID 22939629, 25901680, 26344197, 29143818].
RPL10L interacts with RPS14 (IntAct/BioGRID) [PMID 22939629, 25901680, 29143818]; RPS15 (IntAct/BioGRID) [PMID 25901680, 26344197, 29143818]; RPS15A (IntAct/BioGRID) [PMID 22939629, 25901680, 29143818]; RPS16 (IntAct/BioGRID) [PMID 22939629, 25901680, 29143818]; RPS17 (IntAct) [PMID 25901680, 29143818]; RPS18 (IntAct) [PMID 25901680, 29143818]; RPS19 (IntAct/BioGRID) [PMID 22939629, 25901680, 29143818]; RPS2 (IntAct/BioGRID) [PMID 22939629, 25901680, 26344197, 29143818]; RPS20 (IntAct) [PMID 25901680, 29143818]; RPS21 (IntAct/BioGRID) [PMID 22939629, 25901680, 29143818]; RPS23 (IntAct/BioGRID) [PMID 22939629, 25901680, 29143818]; RPS24 (IntAct/BioGRID) [PMID 22939629, 25901680, 29143818]; RPS25 (IntAct/BioGRID) [PMID 22939629, 25901680, 29143818]; RPS26 (IntAct/BioGRID) [PMID 22939629, 25901680, 29143818]; RPS27 (IntAct) [PMID 25901680, 29143818]; RPS27A (IntAct/BioGRID) [PMID 22939629, 25901680, 29143818]; RPS28 (IntAct/BioGRID) [PMID 22939629, 25901680, 29143818]; RPS29 (IntAct) [PMID 25901680, 29143818]; RPS3 (IntAct/BioGRID) [PMID 22939629, 25901680, 29143818]; RPS3A (IntAct/BioGRID) [PMID 22939629, 25901680, 26344197, 29143818]; RPS4X (IntAct/BioGRID) [PMID 22939629, 25901680, 29143818]; RPS5 (IntAct/BioGRID) [PMID 22939629, 25901680, 29143818]; RPS6 (IntAct/BioGRID) [PMID 22939629, 25901680, 29143818]; RPS7 (IntAct/BioGRID) [PMID 22939629, 25901680, 26344197, 29143818]; RPS8 (IntAct/BioGRID) [PMID 22939629, 25901680, 26344197, 29143818].
RPL10L interacts with RPS9 (IntAct) [PMID 25901680, 29143818]; RPSA (IntAct/BioGRID) [PMID 22939629, 25901680, 26344197, 29143818]; S100A10 (BioGRID) [PMID 22939629]; SLC25A4 (BioGRID) [PMID 22939629]; SLC25A6 (BioGRID) [PMID 22939629]; SPRTN (BioGRID) [PMID 33567341]; TP53 (BioGRID) [PMID 23443559]; TRIM67 (BioGRID) [PMID 36215168]; TRIP4 (BioGRID) [PMID 27684187]; TUBB7P (BioGRID) [PMID 22939629]; TUBG1 (BioGRID) [PMID 23443559]; UBA52 (IntAct) [PMID 25901680, 29143818, 33479117]; ZNF746 (BioGRID) [PMID 25315684].
RPL10L is in a complex with RNA28S5 (IntAct) [PMID 14681455, 25901680, 30075139]; RNA5-8S5 (IntAct) [PMID 14681455, 25901680, 30075139]; RNA5S17 (IntAct) [PMID 14681455, 25901680, 30075139]; RPL10A (IntAct) [PMID 14681455, 25901680, 30075139]; RPL11 (IntAct) [PMID 14681455, 25901680, 30075139]; RPL12 (IntAct) [PMID 14681455, 25901680, 30075139]; RPL13 (IntAct) [PMID 14681455, 25901680, 30075139]; RPL13A (IntAct) [PMID 14681455, 25901680, 30075139]; RPL14 (IntAct) [PMID 14681455, 25901680, 30075139]; RPL15 (IntAct) [PMID 14681455, 25901680, 30075139]; RPL17 (IntAct) [PMID 14681455, 25901680, 30075139]; RPL18 (IntAct) [PMID 14681455, 25901680, 30075139]; RPL18A (IntAct) [PMID 14681455, 25901680, 30075139]; RPL19 (IntAct) [PMID 14681455, 25901680, 30075139]; RPL21 (IntAct) [PMID 14681455, 25901680, 30075139]; RPL23 (IntAct) [PMID 14681455, 25901680, 30075139]; RPL23A (IntAct) [PMID 14681455, 25901680, 30075139]; RPL24 (IntAct) [PMID 14681455, 25901680, 30075139]; RPL27 (IntAct) [PMID 14681455, 25901680, 30075139]; RPL27A (IntAct) [PMID 14681455, 25901680, 30075139]; RPL28 (IntAct) [PMID 14681455, 25901680, 30075139]; RPL29 (IntAct) [PMID 14681455, 25901680, 30075139]; RPL3 (IntAct) [PMID 14681455, 25901680, 30075139]; RPL30 (IntAct) [PMID 14681455, 25901680, 30075139]; RPL31 (IntAct) [PMID 14681455, 25901680, 30075139].
RPL10L is in a complex with RPL32 (IntAct) [PMID 14681455, 25901680, 30075139]; RPL34 (IntAct) [PMID 14681455, 25901680, 30075139]; RPL35 (IntAct) [PMID 14681455, 25901680, 30075139]; RPL35A (IntAct) [PMID 14681455, 25901680, 30075139]; RPL36 (IntAct) [PMID 14681455, 25901680, 30075139]; RPL37 (IntAct) [PMID 14681455, 25901680, 30075139]; RPL37A (IntAct) [PMID 14681455, 25901680, 30075139]; RPL38 (IntAct) [PMID 14681455, 25901680, 30075139]; RPL39L (IntAct) [PMID 14681455, 25901680, 30075139]; RPL4 (IntAct) [PMID 14681455, 25901680, 30075139]; RPL41 (IntAct) [PMID 14681455, 25901680, 30075139]; RPL5 (IntAct) [PMID 14681455, 25901680, 30075139]; RPL6 (IntAct) [PMID 14681455, 25901680, 30075139]; RPL7 (IntAct) [PMID 14681455, 25901680, 30075139]; RPL7A (IntAct) [PMID 14681455, 25901680, 30075139]; RPL8 (IntAct) [PMID 14681455, 25901680, 30075139]; RPL9 (IntAct) [PMID 14681455, 25901680, 30075139]; RPL9P7 (IntAct) [PMID 14681455, 25901680, 30075139]; RPL9P8 (IntAct) [PMID 14681455, 25901680, 30075139]; RPLP0 (IntAct) [PMID 14681455, 25901680, 30075139]; RPLP1 (IntAct) [PMID 14681455, 25901680, 30075139]; RPLP2 (IntAct) [PMID 14681455, 25901680, 30075139]; UBA52 (IntAct) [PMID 14681455, 25901680, 30075139].